Organism: Homo sapiens
Source: Enrichr library ARCHS4 IDG Coexp
Set type: genes whose expression correlates most with the named gene across public RNA-seq samples
Resource: http://amp.pharm.mssm.edu/archs4

Genes (299):
AASDHPPT, ABCC6P2, ABCD3, AC002400.1, AC009506.2, AC016582.2, AC105342.1, AC125634.1, ACBD5, ACVR2A, ADAT1, ADSS2, AKAIN1, AKAP9, ANKRD20A19P, AP000721.4, AP004290.1, AQR, ARHGAP28, ARMCX3, ASPRV1, ATAD2B, ATG2B, ATM, ATP6V1G1P7,
ATP7A, AZI2, BAZ2B, BBOF1, BCHE, BMS1P10, BTAF1, C1orf146, C9orf72, CADPS2, CAND1, CATSPER2, CBX5, CCBE1, CCDC14, CCDC144A, CEP104, CEP63, CFAP300, CHRM5, CLASP1, CLCP1, CRAMP1, CREB5, CSGALNACT2,
CTC-360J11.4, CTD-2014N11.1, CTD-2266L18.1, CTD-2535L24.2, CTD-2542C24.14, DCAF13P2, DCP1B, DET1, DMXL2, DRAM2, DST, DZIP3, E2F5, EFTUD2, ERV3-1, ESCO2, ETV5, EXOC1, FAM156A, FAM171B, FAM204A, FBXL3, FBXO42, FCHO2, FGF10,
FRS2, GINS2, GLMN, GLUD1P2, GNG2, GNG4, GOLGA2P11, GPCPD1, GPR85, GSTCD, GUF1, HERC1, HERC2P9, HMGB1P7, HNRNPA1P20, HNRNPA3P13, HNRNPH2, IDE, IFT70B, IFT81, IFT88, IL26, INMT-MINDY4, INTS8, IQUB,
JTBP1, KDM5A, KIF25, KLHL23, KLHL28, KRABD1, L3MBTL3, LAMTOR3, LCORL, LIPG, LMAN2L, LRP6, LRP8, MACROD2, MAK16, MAP1B, MAP2K7, MAPK8, MARCKS, MCHR2, MOGAT1, MPHOSPH9, MPPED2, MS4A5, MTCO2P27,
MTERF1, MTREX, NASP, NCAPD3, NDST4, NEU3, NOTCH2, NOTO, NPM1P17, NPM1P6, NSD3, NSUN6, NUTM2F, OR1F2P, OR8S1, OSTCP1, OSTCP8, PALB2, PDCL2, PELI2, PFN2, PHF21A, PHYHIPL, PIGBOS1, PIGF,
PIK3C2A, PKN2, POGLUT2P1, POLA1, PPIEL, PPIL3, PPP1R2, PPP2R3C, PRAMEF11, PRKAG2, PRUNE1P1, PTPN4, PUS7L, PXMP4, RAD51AP1P1, RAD54L2, RBM12B, RBM26, REV3L, RFTN2, RNF217, RNF38, RP1-145M24.1, RP1-76C18.1, RP11-1023L17.1,
RP11-107K17.2, RP11-15E18.5, RP11-268I9.1, RP11-342L8.2, RP11-393I2.2, RP11-437B10.1, RP11-4K3__A.3, RP11-549L6.2, RP11-550I24.3, RP11-571F15.2, RP11-571F15.3, RP11-574K11.27, RP11-586K12.13, RP11-60E8.4, RP11-611O2.3, RP11-619A10.1, RP11-665C16.1, RP11-667K14.8, RP11-673D15.8, RP11-72B4.2, RP11-73B8.2, RP11-762H8.2, RP11-927P21.8, RP11-956A19.1, RP3-363L9.1,
RP4-673D20.6, RP4-764D2.1, RP5-1142J19.2, RPL21P54, RPS12P20, RPS23P10, RPS4XP5, RTN3P1, SANBR, SAP130, SCYL2, SELENOV, SEPTIN14P19, SESTD1, SETBP1, SETMAR, SETP22, SF3B1, SFT2D3, SFTA3, SHMT1P1, SKA2, SKOR1, SLC16A2, SLC26A5,
SLC5A4, SMAD4, SMARCAD1, SMCHD1, SMG1P1, SMG1P3, SNRPGP10, SNX18P9, SP3P, SQLE, SSBP2, STAG1, STMN1, STRN, STX17, SYBU, SYS1-DBNDD2, SYT9, TAB2, TADA1, TAOK1, TAS2R30, TAS2R43, TASOR, TEX9,
TGFBR1, THSD7B, TIA1, TMA16P1, TMEM138, TMSB15A, TMSB15B, TMTC2, TOGARAM1, TRAPPC13P1, TRBV26OR9-2, TUBG2, TUBGCP3, UBR5, USP9YP3, VDAC2P1, VN1R108P, VN1R76P, VPS8, VRK1, WDR35, WDR41, WDR76, XXBAC-B562F10.11, YWHAQ,
ZDHHC15, ZFP62, ZFR2, ZMIZ1, ZNF10, ZNF233, ZNF235, ZNF236, ZNF250, ZNF252P, ZNF280B, ZNF397, ZNF431, ZNF442, ZNF449, ZNF460, ZNF480, ZNF66, ZNF695, ZNF766, ZNF81, ZNF814, ZSCAN12, ZSCAN2

Gene set: TAS2R31 IDG GPCR ARCHS4 coexpression
